Glycine transporter GlyT-1 (SLC6A9)
Therapeutic Target Database, clinical trial target

Gene: SLC6A9
Synonyms: Solute carrier family 6 member 9; Sodium- and chloride-dependent glycine transporter 1; Glycine type-1 transporter; Glycine transporter type 1; GlyT1; GlyT-1
Class: Neurotransmitter:sodium symporter
Function: May play a role in regulation of glycine levels in NMDA receptor-mediated neurotransmission. Terminates the action of glycine by its high affinity sodium-dependent reuptake into presynaptic terminals.

Drugs by highest clinical status
Phase 3: R1678 (blocker); BI 425809; Iclepertin
Phase 2: AMG 747 (modulator); ORG-25935 (inhibitor); PF-3463275 (inhibitor)
Phase 1: GlyT1 PET radiotracers (modulator); ALX-5407 (blocker); JNJ-17305600 (inhibitor); DCCCyB (modulator); MK-2637 (modulator)
Patented: PMID29338548-Compound-24 (inhibitor); PMID29338548-Compound-25 (inhibitor); PMID29338548-Compound-17 (inhibitor); PMID29338548-Compound-38 (inhibitor); PMID29338548-Compound-41 (inhibitor); PMID29338548-Compound-39 (inhibitor); PMID29338548-Compound-31 (inhibitor); PMID29338548-Compound-18 (inhibitor); PMID29338548-Compound-29 (inhibitor); PMID29338548-Compound-46 (inhibitor); PMID29338548-Compound-36 (inhibitor); PMID29338548-Compound-23 (inhibitor); PMID29338548-Compound-15 (inhibitor); PMID29338548-Compound-26 (inhibitor); PMID29338548-Compound-34 (inhibitor); PMID29338548-Compound-13 (inhibitor); PMID29338548-Compound-27 (inhibitor); PMID29338548-Compound-30 (inhibitor); PMID29338548-Compound-14 (inhibitor); PMID29338548-Compound-16 (inhibitor); PMID29338548-Compound-44 (inhibitor); PMID29338548-Compound-48 (inhibitor); PMID29338548-Compound-20 (inhibitor); PMID29338548-Compound-33 (inhibitor); PMID29338548-Compound-22 (inhibitor); PMID29338548-Compound-45 (inhibitor); PMID29338548-Compound-40 (inhibitor); PMID29338548-Compound-21 (inhibitor); PMID29338548-Compound-37 (inhibitor); PMID29338548-Compound-28 (inhibitor); PMID29338548-Compound-49 (inhibitor); PMID29338548-Compound-47 (inhibitor); PMID29338548-Compound-19 (inhibitor)
Discontinued in Phase 1: GSK1018921 (blocker)
Preclinical: SSR-504734 (blocker); Organon (blocker); Organon-3 (blocker); Organon-2 (blocker); Org-24461 (blocker); SSR-103800 (blocker)
Investigative: RO-4840700 (inhibitor); [3H](R)-NPTS (modulator); GSK931145 (inhibitor); [3H]NFPS (modulator); [35S]ACPPB (modulator); [3H]N-methyl-SSR504734 (modulator); [3H]SB-733993 (modulator); AS-1522489-00 (inhibitor); [3H]GSK931145 (modulator); LY2365109 (inhibitor)
